microRNA set: BROX
Species: Homo sapiens
Database: miEAA, miRTarBase mature

microRNAs (59):
- hsa-miR-122-5p
- hsa-miR-1285-3p
- hsa-miR-143-5p
- hsa-miR-1827
- hsa-miR-196a-3p
- hsa-miR-203a-5p
- hsa-miR-3135b
- hsa-miR-3187-5p
- hsa-miR-34b-3p
- hsa-miR-3622b-5p
- hsa-miR-3652
- hsa-miR-371b-5p
- hsa-miR-373-5p
- hsa-miR-3929
- hsa-miR-4318
- hsa-miR-4430
- hsa-miR-4433a-3p
- hsa-miR-4478
- hsa-miR-4510
- hsa-miR-4649-3p
- hsa-miR-4722-5p
- hsa-miR-4760-3p
- hsa-miR-4768-3p
- hsa-miR-485-5p
- hsa-miR-504-3p
- hsa-miR-506-5p
- hsa-miR-508-5p
- hsa-miR-5189-5p
- hsa-miR-5690
- hsa-miR-5693
- hsa-miR-5698
- hsa-miR-6076
- hsa-miR-612
- hsa-miR-6127
- hsa-miR-6129
- hsa-miR-6130
- hsa-miR-6133
- hsa-miR-616-5p
- hsa-miR-6499-3p
- hsa-miR-6512-3p
- hsa-miR-661
- hsa-miR-665
- hsa-miR-6720-5p
- hsa-miR-6746-5p
- hsa-miR-6760-5p
- hsa-miR-6771-5p
- hsa-miR-6797-3p
- hsa-miR-6808-5p
- hsa-miR-6849-3p
- hsa-miR-6860
- hsa-miR-6873-5p
- hsa-miR-6884-5p
- hsa-miR-6893-5p
- hsa-miR-7160-5p
- hsa-miR-766-3p
- hsa-miR-7977
- hsa-miR-939-3p
- hsa-miR-940
- hsa-miR-943
